Organism: Mus musculus
Source: miEAA, GO Annotations indirect mature

microRNAs (2):
- mmu-miR-125a-5p
- mmu-miR-146a-5p

microRNA set: positive regulation of fructose 1,6-bisphosphate metabolic process (GO:0060552)
